Organism: Homo sapiens
Source: GenCC gene-disease validity submissions

Genes (1):
- GHRHR (growth hormone releasing hormone receptor): strong (autosomal recessive, Labcorp Genetics (formerly Invitae)) PMID:193754 PMID:198430; strong (autosomal recessive, PanelApp Australia) PMID:8528260 PMID:10084571; supportive (autosomal recessive, Orphanet) PMID:36960394

Disease: isolated growth hormone deficiency, type 4
Identifier: MONDO:0032567
